# COIL (coilin)

Organism: Homo sapiens
Source: ChIP-Atlas target genes
Method: ChIP-seq peaks within 1 kb of the transcription start site, averaged over public experiments; at most 1,000 genes are listed

Genes ranked by mean peak score (225):
DUX4, MAST2, USP17L17, USP17L18, USP17L11, KMT2A, FANK1, NPY4R, RGPD3, SNX16, KRTAP2-3, PDE4B, KRTAP2-4, KRTAP2-1, SPATC1L, ARHGAP39, CDH6, TM9SF3, KRTAP2-2, IL12RB2, ADSS1, THPO, CHRD, FBXL7, AK5,
USP17L20, TLCD4-RWDD3, TLCD4, MARCHF6, SLC26A5, DNAH14, PRSS23, NCCRP1, BICC1, NADK2, HYAL1, OTULINL, ITGB1, INSR, NFIA, LPCAT1, GPR160, CADM4, ACOT12, SNX31, POTEB, ADAMTS16, POU2F1, ZFX, PTOV1,
PLEKHG4B, NKAIN3, MCU, GIPC2, ANKH, H4C12, PAK1, KANSL1, COPRS, SLC6A17, SLC12A7, USP40, TMEM178B, RICTOR, RGS7, MAPKAPK2, TBXAS1, HIPK2, AHRR, SPRN, ZNF596, PRKACB, WHAMM, DYNLT4, GOLPH3,
SLC6A3, SAP130, PPP1R9A, GDNF, TRIM58, KCNH1, DAP, VSTM2L, TERT, STAT5B, PTX3, PLPPR3, ATXN1, UBE2Q1, RNF187, MARCHF11, ANK2, PIGQ, ARHGAP29, TM6SF1, SCRN1, PKIG, H4C15, H4C14, NKD2,
KCNA3, GRB10, GPRIN2, BAIAP2, RBMXL2, GPR25, GABRB3, FCHO2, GCLM, USP44, MYRIP, TBK1, F8A3, F8A2, F8A1, F8, DEUP1, CFAP90, NFYB, MGAT5B, LGI2, FAM174B, CRPPA, CALHM6, RNF215,
RAB3IP, H4C11, MTMR10, LPAR1, GRINA, ROR1, PTHLH, HTR7, BMAL2, LRRC8D, LITAF, CATSPER2, SLC7A5, TMEM170B, TACSTD2, FAM217A, TEX56P, TBCD, TACC1, RYR2, SHTN1, DMRT2, RNF180, IQSEC3, CNN3,
AKR1E2, PRKCQ, PHLPP1, PAX2, FAM181B, SRSF12, PIP5K1C, DAZAP1, SORT1, METTL24, H3C15, H3C14, ANKS1B, GPR161, DST, CELF2, BEND6, ZDHHC21, RETREG1, ELOVL7, ASAP1, UBE2L6, ID4, TMTC1, SEMA3F,
SLC9A3, MYO5A, NCK2, SLC30A1, FJX1, SYT15, CCDC3, HRK, ATP1B3, PRICKLE1, KIAA1549, CCNI2, C2CD4B, XKR4, URGCP-MRPS24, URGCP, PALS2, RAI14, PARVA, GCNT4, FBXO34, CYP7B1, ALDH1A2, UCHL1, RAB11FIP3,
TOP1MT, FYN, IRX4, SUSD4, PHC2, GGACT, PLAAT1, DTX4, CNR1, AKT3, ADAMTS18, MAP6, LPAR3, TSPAN2, PIEZO1, TSEN54, CASKIN2, BOLA2, SCUBE2, PROKR1, EML1, MYH9, E2F1, SSX2IP, POLI
